# Ribosomal scanning and start codon recognition

Organism: Rattus norvegicus
Source: Reactome, Enrichment Map gene sets
Note: members projected from human orthologs

Genes (59):
- AABR07029195.1
- Eif1a (eukaryotic translation initiation factor 1A)
- Eif2s1 (eukaryotic translation initiation factor 2 subunit alpha)
- Eif2s2 (eukaryotic translation initiation factor 2 subunit beta)
- Eif2s3 (eukaryotic translation initiation factor 2 subunit gamma)
- Eif3a (eukaryotic translation initiation factor 3, subunit A)
- Eif3b (eukaryotic translation initiation factor 3, subunit B)
- Eif3c (eukaryotic translation initiation factor 3, subunit C)
- Eif3d (eukaryotic translation initiation factor 3, subunit D)
- Eif3e (eukaryotic translation initiation factor 3 subunit E)
- Eif3f (eukaryotic translation initiation factor 3, subunit F)
- Eif3g (eukaryotic translation initiation factor 3, subunit G)
- Eif3h (eukaryotic translation initiation factor 3, subunit H)
- Eif3i (eukaryotic translation initiation factor 3, subunit I)
- Eif3j (eukaryotic translation initiation factor 3, subunit J)
- Eif3k (eukaryotic translation initiation factor 3, subunit K)
- Eif3l (eukaryotic translation initiation factor 3, subunit L)
- Eif3m (eukaryotic translation initiation factor 3, subunit M)
- Eif4a1 (eukaryotic translation initiation factor 4A1)
- Eif4a2 (eukaryotic translation initiation factor 4A2)
- Eif4e (eukaryotic translation initiation factor 4E)
- Eif4g1 (eukaryotic translation initiation factor 4 gamma 1)
- Eif4h (eukaryotic translation initiation factor 4H)
- Eif5 (eukaryotic translation initiation factor 5)
- Fau (FAU ubiquitin like and ribosomal protein S30 fusion)
- Rps10 (ribosomal protein S10)
- Rps11 (ribosomal protein S11)
- Rps12l8 (ribosomal protein S12 like 8)
- Rps13 (ribosomal protein S13)
- Rps14 (ribosomal protein S14)
- Rps15 (ribosomal protein S15)
- Rps15a (ribosomal protein S15a)
- Rps16 (ribosomal protein S16)
- Rps17 (ribosomal protein S17)
- Rps18 (ribosomal protein S18)
- Rps19 (ribosomal protein S19)
- Rps2 (ribosomal protein S2)
- Rps20 (ribosomal protein S20)
- Rps21 (ribosomal protein S21)
- Rps23 (ribosomal protein S23)
- Rps24 (ribosomal protein S24)
- Rps25 (ribosomal protein s25)
- Rps26 (ribosomal protein S26)
- Rps26-ps13 (ribosomal protein S26, pseudogene 13)
- Rps27 (ribosomal protein S27)
- Rps27a (ribosomal protein S27a)
- Rps27l (ribosomal protein S27-like)
- Rps28 (ribosomal protein S28)
- Rps29 (ribosomal protein S29)
- Rps3 (ribosomal protein S3)
- Rps3a (ribosomal protein S3a)
- Rps4x (ribosomal protein S4, X-linked)
- Rps4x-ps13 (ribosomal protein S4, X-linked, pseudogene 13)
- Rps5 (ribosomal protein S5)
- Rps6 (ribosomal protein S6)
- Rps7 (ribosomal protein S7)
- Rps8 (ribosomal protein S8)
- Rps9 (ribosomal protein S9)
- Rpsa (ribosomal protein SA)

Identifier: R-RNO-72702.1
